# F-box-like

Organism: Homo sapiens
Source: Enrichr library Pfam Domains 2019
Set type: genes whose proteins contain a domain or belong to a family
Resource: https://pfam.xfam.org/

Genes (44):
FBXO9, FBXO31, FBXO33, FBXO45, FBXO3, FBXL6, FBXO44, FBXL8, FBXO7, FBXL20, FBXL14, FBXO6, FBXL7, FBXO24, FBXO16, FBXL21P, FBXO17, FBXW8, FBXO42, FBXL2, FBXO15, FBXL5, FBH1, FBXW4, ECT2L,
FBXL22, FBXL3, FBXW9, FBXL17, FBXO8, FBXW12, SKP2, FBXO11, FBXO39, FBXO48, FBXW11, BTRC, FBXW5, FBXW2, FBXO41, FBXO46, FBXL12, FBXW7, FBXO10
